# Filariasis

Organism: Homo sapiens
Source: Harmonizome dataset DISEASES Text-mining Gene-Disease Association Evidence Scores 2025
Set type: disease
Association: gene-disease associations from automated text-mining of biomedical literature
Measurement: association by text-mining

A parasitic helminthiasis infectious disease that involves parasitic infection of the lymphatics and subcutaneous tissue by nematodes of the superfamily Filarioidea. (Human Disease Ontology, DOID_1080)

Genes (275):
IL5, IL10, IL4, IFNG, LMOD1, CD4, IL13, ERVFRD-1, ERV3-1, ERVW-1, NARS1, NARS2, TGFB1, IL2, GATB, TLR2, VEGFC, TNF, IL6, CHIT1, ALB, CD8A, FLT4, HPGDS, FOXP3,
TLR4, CHIA, IL1B, EPX, IL4R, IL9, RNASE2, HSPD1, KDR, IL17A, TLR6, SLCO6A1, KRT31, KCNMA1, CCL11, RBM33, SENP8, FOXC2, RNASE3, CXCL8, SSPN, LYVE1, CSF2, TNFRSF18, CCL3,
CTSL, GPT2, VEGFD, CTLA4, SOX18, DSG1, IL1A, TXNRD3, TLR1, GPT, TBL1X, IL33, ACE2, HERPUD1, TLR9, CCBE1, PXDN, PXDNL, RBP3, CCL4, TXN, ATAD1, LMLN, MYD88, CCL5,
CALR, CRP, ARG1, IL19, TBX21, CYP3A4, MIF, LEO1, CD80, CXCL10, PGLYRP1, GATA3, PROX1, CCL17, TLR3, FAM53B, ACE, MAGEH1, AARS1, CD86, KIF22, IL3, HSPA4, DDX23, SLA,
CD40, TPI1, IMPA1, PPIG, STAT6, CCL2, CCR5, CST4, PDPN, ACHE, IFNA1, FAR2, CTSS, KRT76, PRG2, HLA-DQA1, IL22, GOT2, RPS7, TLR7, CTSB, IL7R, AJM1, ITGA9, IL10RA,
TSLP, FCGR3A, ANOS1, ADGRL1, SH2D3A, MTX3, IL7, RETNLB, CD28, DHFR, BST2, IFNB1, CD209, GAPDH, MYH14, C3, PECAM1, MBL2, FCGR3B, ANK2, TCF15, S100A9, THBS2, ITGAX, ONECUT3,
RAG2, PDCD1LG2, CBS, TLR5, ABCB1, SOX3, APOL1, LAP3, CTSG, ORM1, GPX7, INS, RCN1, G6PD, GPX6, GPX5, CTRL, GPX3, CXCL1, GPX8, DHFR2, ORM2, TMPRSS2, AKT1, ACTB,
FGF2, TMOD2, GPX2, CRISP1, CLC, ELANE, CCL24, COPS7A, IL17F, ENTPD8, IL18, KRTAP1-3, KPNB1, ICAM1, CD69, IL24, CXCR4, CD19, ITGAM, ENTPD3, CES1, PPP1CA, SAG, FGD3, KCNH2,
NFKB1, HLA-DQB1, P2RX4, TMOD3, CRISP2, ENTPD1, H6PD, CTRB2, CD68, PRSS16, MTOR, CTRB1, CCR3, C6orf15, CASP3, GJC2, SLC7A1, TRIM21, TIRAP, TMOD1, ACKR2, TLR8, UNC50, ANKRD46, IDO1,
CCL13, ICOS, TTR, PTPRC, SELL, TMOD4, GSR, SOCS4, AAK1, LTF, FURIN, CD274, STAT1, HP, LY96, IL5RA, PRDX6, EGF, NBPF15, CXCL9, NOD2, LARS1, SHPK, MTX1, ITGAE,
RNF103, HLA-B, ALAD, FGF7, COQ2, CMA1, NELFCD, PLG, IL26, FEN1, SENP6, BACE1, MPO, CCR9, CCL22, FCGR2B, CHD7, TMPRSS11D, VCAM1, SOCS1, APIP, SOCS7, NOS2, MAL2, MARS1
